# negative regulation of leukocyte activation

Organism: Homo sapiens
Source: Harmonizome dataset GO Biological Process Annotations 2015
Set type: biological process

Any process that stops, prevents, or reduces the frequency, rate, or extent of leukocyte activation. (Gene Ontology, GO_0002695)

Genes (120):
- ABR (ABR activator of RhoGEF and GTPase)
- ATM (ATM serine/threonine kinase)
- AXL (AXL receptor tyrosine kinase)
- BANK1 (B cell scaffold protein with ankyrin repeats 1)
- BCL6 (BCL6 transcription repressor)
- BCR (BCR activator of RhoGEF and GTPase)
- BMP4 (bone morphogenetic protein 4)
- BPI (bactericidal permeability increasing protein)
- BTLA (B and T lymphocyte associated)
- BTN2A2 (butyrophilin subfamily 2 member A2)
- CASP3 (caspase 3)
- CBLB (Cbl proto-oncogene B)
- CCR2 (C-C motif chemokine receptor 2)
- CD274 (CD274 molecule)
- CD276 (CD276 molecule)
- CD300A (CD300a molecule)
- CD37 (CD37 molecule)
- CD74 (CD74 molecule)
- CEBPB (CCAAT enhancer binding protein beta)
- CNR1 (cannabinoid receptor 1)
- CNR2 (cannabinoid receptor 2)
- CTLA4 (cytotoxic T-lymphocyte associated protein 4)
- CYLD (CYLD lysine 63 deubiquitinase)
- DLG1 (discs large MAGUK scaffold protein 1)
- DTX1 (deltex E3 ubiquitin ligase 1)
- DUSP3 (dual specificity phosphatase 3)
- ERBB2 (erb-b2 receptor tyrosine kinase 2)
- FAS (Fas cell surface death receptor)
- FBXO7 (F-box protein 7)
- FER (FER tyrosine kinase)
- FLT3 (fms related receptor tyrosine kinase 3)
- FOXF1 (forkhead box F1)
- FOXJ1 (forkhead box J1)
- FOXP3 (forkhead box P3)
- GAL (galanin and GMAP prepropeptide)
- GLI3 (GLI family zinc finger 3)
- GLMN (glomulin)
- GPER1 (G protein-coupled estrogen receptor 1)
- HLA-G (major histocompatibility complex, class I, G)
- HLX (H2.0 like homeobox)
- HMGB3 (high mobility group box 3)
- HMOX1 (heme oxygenase 1)
- ID2 (inhibitor of DNA binding 2)
- IDO1 (indoleamine 2,3-dioxygenase 1)
- IFNA2 (interferon alpha 2)
- IFNB1 (interferon beta 1)
- IFNL1 (interferon lambda 1)
- IHH (Indian hedgehog signaling molecule)
- IL10 (interleukin 10)
- IL2 (interleukin 2)
- IL20RB (interleukin 20 receptor subunit beta)
- IL2RA (interleukin 2 receptor subunit alpha)
- IL31RA (interleukin 31 receptor A)
- IL4 (interleukin 4)
- IL4R (interleukin 4 receptor)
- INHA (inhibin subunit alpha)
- INHBA (inhibin subunit beta A)
- IRF1 (interferon regulatory factor 1)
- ITCH (itchy E3 ubiquitin protein ligase)
- JAK3 (Janus kinase 3)
- LAG3 (lymphocyte activating 3)
- LAX1 (lymphocyte transmembrane adaptor 1)
- LGALS3 (galectin 3)
- LILRB1 (leukocyte immunoglobulin like receptor B1)
- LRRC32 (leucine rich repeat containing 32)
- LST1 (leukocyte specific transcript 1)
- LYN (LYN proto-oncogene, Src family tyrosine kinase)
- MERTK (MER proto-oncogene, tyrosine kinase)
- MICA (MHC class I polypeptide-related sequence A)
- MILR1 (mast cell immunoglobulin like receptor 1)
- MNDA (myeloid cell nuclear differentiation antigen)
- NDFIP1 (Nedd4 family interacting protein 1)
- NFKBID (NFKB inhibitor delta)
- NR1H3 (nuclear receptor subfamily 1 group H member 3)
- NRARP (NOTCH regulated ankyrin repeat protein)
- PAG1 (phosphoprotein membrane anchor with glycosphingolipid microdomains 1)
- PAWR (pro-apoptotic WT1 regulator)
- PDCD1LG2 (programmed cell death 1 ligand 2)
- PDE5A (phosphodiesterase 5A)
- PELI1 (pellino E3 ubiquitin protein ligase 1)
- PGLYRP1 (peptidoglycan recognition protein 1)
- PGLYRP2 (peptidoglycan recognition protein 2)
- PGLYRP3 (peptidoglycan recognition protein 3)
- PGLYRP4 (peptidoglycan recognition protein 4)
- PRDM1 (PR/SET domain 1)
- PRNP (prion protein (Kanno blood group))
- PTPN2 (protein tyrosine phosphatase non-receptor type 2)
- PTPN22 (protein tyrosine phosphatase non-receptor type 22)
- PTPN6 (protein tyrosine phosphatase non-receptor type 6)
- RABGEF1 (RAB guanine nucleotide exchange factor 1)
- RC3H1 (ring finger and CCCH-type domains 1)
- RHBDD3 (rhomboid domain containing 3)
- SAMSN1 (SAM domain, SH3 domain and nuclear localization signals 1)
- SCGB1A1 (secretoglobin family 1A member 1)
- SFRP1 (secreted frizzled related protein 1)
- SFTPD (surfactant protein D)
- SHH (sonic hedgehog signaling molecule)
- SLA2 (Src like adaptor 2)
- SOCS5 (suppressor of cytokine signaling 5)
- SOCS6 (suppressor of cytokine signaling 6)
- SOX11 (SRY-box transcription factor 11)
- TBC1D10C (TBC1 domain family member 10C)
- TFF2 (trefoil factor 2)
- TGFB1 (transforming growth factor beta 1)
- THOC1 (THO complex subunit 1)
- TIGIT (T cell immunoreceptor with Ig and ITIM domains)
- TIPE2 (TNF alpha induced protein 8 like 2)
- TNFAIP3 (TNF alpha induced protein 3)
- TNFRSF13B (TNF receptor superfamily member 13B)
- TNFRSF14 (TNF receptor superfamily member 14)
- TNFRSF21 (TNF receptor superfamily member 21)
- TNFSF4 (TNF superfamily member 4)
- TSPAN32 (tetraspanin 32)
- TYRO3 (TYRO3 protein tyrosine kinase)
- VSIG4 (V-set and immunoglobulin domain containing 4)
- VSIR (V-set immunoregulatory receptor)
- VTCN1 (V-set domain containing T cell activation inhibitor 1)
- XCL1 (X-C motif chemokine ligand 1)
- ZC3H12A (zinc finger CCCH-type containing 12A)
- ZC3H8 (zinc finger CCCH-type containing 8)

Link: http://amigo.geneontology.org/amigo/term/GO:0002695
